Phenotype: decreased cellular isoleucine level
Species: Schizosaccharomyces pombe
Database: PomBase single-locus phenotype annotations
Description: A cell phenotype observed in the vegetative growth phase of the life cycle in which the amount of L-isoleucine measured in the cell is lower than normal.
Identifier: FYPO:0001617
Synonyms: decreased cellular isoleucine level during vegetative growth; decreased cellular L-isoleucine level; decreased level of isoleucine in cell; reduced cellular isoleucine level; reduced level of isoleucine in cell
Parent terms: is a decreased level of substance in cell during vegetative growth

Genes whose perturbation gives this phenotype (4):
- atg22 (vacuolar amino acid transmembrane transporter Atg22): atg22delta (deletion, Substance quantification) PMID:21307582
- vma1 (V-type ATPase V1 domain-containing subunit A): vma1delta (deletion, Substance quantification) PMID:18503766
- fnx2 (vacuolar amino acid transmembrane transporter Fnx2): fnx2delta (deletion, Substance quantification) PMID:18503766
- fnx1 (vacuolar amino acid transmembrane transporter Fnx1): fnx1delta (deletion, Substance quantification) PMID:18503766
